Organism: Bos taurus
Source: Gene Ontology annotations
Aspect: cellular component
Evidence codes: IEA electronic annotation

Genes annotated directly: is active in, IEA (52):
- A0AAA9S9T4
- ACTB (actin beta)
- ACTG1 (actin gamma 1)
- ADCY1 (adenylate cyclase 1)
- ADORA2B (adenosine A2b receptor)
- ADRB1 (adrenoceptor beta 1)
- BCR (BCR activator of RhoGEF and GTPase)
- BSN (bassoon presynaptic cytomatrix protein)
- CACNG3 (calcium voltage-gated channel auxiliary subunit gamma 3)
- CAMK2A (calcium/calmodulin dependent protein kinase II alpha)
- CAPZB (capping actin protein of muscle Z-line subunit beta)
- CHRM1 (cholinergic receptor muscarinic 1)
- DCC (DCC netrin 1 receptor)
- DGKI (diacylglycerol kinase iota)
- DVL1 (dishevelled segment polarity protein 1)
- EEA1 (early endosome antigen 1)
- EPHA4 (EPH receptor A4)
- FYN (FYN proto-oncogene, Src family tyrosine kinase)
- GABBR1 (gamma-aminobutyric acid type B receptor subunit 1)
- GABRB1 (gamma-aminobutyric acid type A receptor subunit beta1)
- GIPC1 (GIPC PDZ domain containing family member 1)
- GRM1 (glutamate metabotropic receptor 1)
- GSG1L (GSG1 like)
- INA (internexin neuronal intermediate filament protein alpha)
- LRFN2 (leucine rich repeat and fibronectin type III domain containing 2)
- LRRC4C (leucine rich repeat containing 4C)
- MPP2 (MAGUK p55 scaffold protein 2)
- MYO6 (myosin VI)
- MYO9A (myosin IXA)
- NEFL (neurofilament light chain)
- NETO1 (neuropilin and tolloid like 1)
- NOTCH1 (notch receptor 1)
- NTNG1 (netrin G1)
- NTNG2 (netrin G2)
- PAFAH1B1 (platelet activating factor acetylhydrolase 1b regulatory subunit 1)
- PFN2 (profilin 2)
- PLG (plasminogen)
- PLPPR4 (phospholipid phosphatase related 4)
- PRKAR1B (protein kinase cAMP-dependent type I regulatory subunit beta)
- PTPRS (protein tyrosine phosphatase receptor type S)
- RAP2A (RAP2A, member of RAS oncogene family)
- RHOB (ras homolog family member B)
- ROCK1 (Rho associated coiled-coil containing protein kinase 1)
- SHANK1 (SH3 and multiple ankyrin repeat domains 1)
- SLC1A1 (solute carrier family 1 member 1)
- STX3 (syntaxin 3)
- SYN1 (synapsin I)
- SYN2 (synapsin II)
- SYNPO (synaptopodin)
- SYP (synaptophysin)
- TNR (tenascin R)
- WNT5A (Wnt family member 5A)

GO term: Schaffer collateral - CA1 synapse
A synapse between the Schaffer collateral axon of a CA3 pyramidal cell and a CA1 pyramidal cell.
Identifier: GO:0098685
Parent terms: is a synapse
